# oral epithelium

Organism: Homo sapiens
Source: TISSUES (Jensen lab), knowledge channel; confidence from 1 to 5
Aspect: BrendaTissueOBO

The epithelial covering of the oral mucosa. Composed of stratified squamous epithelium of varying thickness and varying degrees of keratinization.

Genes annotated directly (1):
- CXCL14 (C-X-C motif chemokine ligand 14): confidence 4, UniProtKB-RC

Identifier: BTO:0001775
Parent terms: is a epithelium; part of mouth; part of oral mucosa
